Disease: arthrogryposis multiplex congenita-4
Species: Caenorhabditis elegans
Database: Alliance of Genome Resources disease annotations
Description: An arthrogryposis multiplex congenita that has material basis in homozygous mutation in the SCYL2 gene on chromosome 12q23.
Identifier: DOID:0080980
Synonyms: AMC4; AMCNACC; neurogenic arthrogryposis multiplex congenita 4 with agenesis of the corpus callosum; neurogenic arthrogryposis multiplex congenita with agenesis of the corpus callosum; SCYL2-RELATED DISORDER; Zain syndrome
Parent terms: is a arthrogryposis multiplex congenita
Evidence codes: IEA electronic annotation

Associated genes (1):
- ZC581.9 (Protein kinase domain-containing protein): implicated via orthology, IEA based on SCYL2 (Hsa)
